Compounds and their targets, Probes & Drugs
Organism: Homo sapiens

PD129677: ERN1 (biochemical pActivity 5.89)
PD242247: ERN1 (biochemical pActivity 5.89)
B I09: ERN1 (biochemical pActivity 5.91; cellular pActivity 5.91)
PD243175: ERN1 (biochemical pActivity 6.36)
IRE1α kinase-IN-2: ERN1 (biochemical pActivity 6.4; cellular pActivity 6.12)
PD242466: ERN1 (biochemical pActivity 6.55)
PD229771: ERN1 (biochemical pActivity 6.62)
KIRA6: ERN1 (biochemical pActivity 6.75; cellular pActivity 7.07)
PD228637: ERN1 (biochemical pActivity 6.77)
BB 0223767: ERN1 (biochemical pActivity 6.77; cellular pActivity 4.1)
KIRA-7: ERN1 (biochemical pActivity 6.81)
IRE1α kinase-IN-1: ERN1 (biochemical pActivity 6.8; cellular pActivity 6.15)
PD242800: ERN1 (biochemical pActivity 6.92)
US8614253, 29-19: ERN1 (biochemical pActivity 6.9; cellular pActivity 5.52)
NSC95682: ERN1 (biochemical pActivity 7.1)
PD134687: ERN1 (biochemical pActivity 7.27); MAPK10 (biochemical pActivity 5.92)
PD134691: ERN1 (biochemical pActivity 7.35); MAPK10 (biochemical pActivity 5.66)
PD134689: ERN1 (biochemical pActivity 7.51); MAPK10 (biochemical pActivity 6.4)
T8361: ERN1 (biochemical pActivity 7.52)
PD134693: ERN1 (biochemical pActivity 7.66); MAPK10 (biochemical pActivity 6.27)
PD134699: ERN1 (biochemical pActivity 7.85); MAPK10 (biochemical pActivity 6.15)
PD134695: ERN1 (biochemical pActivity 7.92); MAPK10 (biochemical pActivity 6.4)
G-5758: ERN1 (biochemical pActivity 7.95; cellular pActivity 8.24)
US9241942, 32-12: ERN1 (biochemical pActivity 8.3; cellular pActivity 4.22)
MKC3946: ERN1 (biochemical pActivity 8.3; cellular pActivity 8.3); REP (biochemical pActivity 5.88)
US8614253, 32-4: ERN1 (biochemical pActivity 8.52; cellular pActivity 5.3)
WL-381128: ERN1 (covalent)
PD139163: ERN1 (covalent)
PD139167: ERN1 (covalent)
PD139168: ERN1 (covalent)
PD139177: ERN1 (covalent)
PD139181: ERN1 (covalent)
CFL-137: ERN1 (covalent; biochemical pActivity 5.01; cellular pActivity 5.01); MR1 (covalent)
US8614253, 29-1: ERN1 (covalent; biochemical pActivity 5.25; cellular pActivity 5.0)
PD139162: ERN1 (covalent; biochemical pActivity 5.76; cellular pActivity 5.76)
PD139179: ERN1 (covalent; biochemical pActivity 6.14)
PD139175: ERN1 (covalent; biochemical pActivity 6.33; cellular pActivity 6.33)
PD139160: ERN1 (covalent; biochemical pActivity 6.51; cellular pActivity 6.51)
PD139165: ERN1 (covalent; biochemical pActivity 6.52; cellular pActivity 6.52)
PD139174: ERN1 (covalent; biochemical pActivity 6.53; cellular pActivity 6.53)
